mkk6
Homo sapiens, Harmonizome dataset GeneRIF Biological Term Annotations

Set type: biological term
Association: gene-biological term associations from literature-supported statements describing functions of genes
Measurement: association by literature curation

Genes (13):
MAP2K4, MAPK14, SOCS3, MAPK8, SHC1, HMGB1, CEBPB, MAP2K7, C3, MAP3K5, MAP2K6, PAK6, MAP2K3
